Gene list: Degenerative disorder
Species: Homo sapiens
Database: Enrichr library DisGeNET
Set type: genes associated with a disease
Resource: https://www.disgenet.org

Genes (89):
MRGPRX3 FGF18 DYSF BEST1 TRPV4 UCHL1 MAPT ATF7IP DHX16 IMPG2 TIMP3 PHB1 CHM MRGPRX1 FUS MRGPRX4 RS1 GPBAR1 IL1B CORD1 CLCF1 SNRPB SPTLC1 SGSH LMNB1
VCP FXN FMR1 RPE65 TYRP1 VN1R17P CTF1 SPAST ANKH CEP290 AR GPR166P SOD1 F13B CAT AIPL1 DNM2 LMNA IGHMBP2 OAT OXER1 LGR6 DDIT3 RPGR EPO
MSTN IL1A ELP3 SERPINI1 NQO1 ATG7 TBPL1 SNRPN GPRC6A SMN2 RHO SNRNP200 NFE2L2 STMN1 GPR151 TTR PRNP FZD4 AIMP1 F13A1 ABCA4 PRPH2 CNTF GABPA RTN2
EIF3K LPAR3 SMN1 NUDT1 LRRK2 DDX46 HTT FGF5 SNURF TGM1 DMD IL6 VEGFA DDX19A
